Compounds and their targets, Probes & Drugs
Organism: Homo sapiens

PD215829: PTPN2 (cellular pActivity 7.78); PTPN1 (cellular pActivity 7.89)
PD215841: PTPN2 (cellular pActivity 7.81); PTPN1 (cellular pActivity 8.17)
PD215855: PTPN2 (cellular pActivity 7.86); PTPN1 (cellular pActivity 7.92)
DU-14 (PTP1B/TC-PTP PROTAC): PTPN2 (cellular pActivity 7.97); PTPN1 (cellular pActivity 7.94)
PD215835: PTPN2 (cellular pActivity 7.99); PTPN1 (cellular pActivity 8.17)
PD215853: PTPN2 (cellular pActivity 8.05); PTPN1 (cellular pActivity 8.1)
PD215831: PTPN2 (cellular pActivity 8.13); PTPN1 (cellular pActivity 8.17)
Osunprotafib: PTPN2 (inhibitor; biochemical pActivity 8.74; cellular pActivity 6.75); PTPN1 (inhibitor; biochemical pActivity 8.6; cellular pActivity 7.19)
PTPN2/1-IN-2: PTPN2 (inhibitor; biochemical pActivity 9.41); PTPN1 (inhibitor; biochemical pActivity 9.34)
ZLDI-8: PTPN22 (biochemical pActivity 4.58)
NC1: PTPN22 (biochemical pActivity 5.37)
PD005627: PTPN22 (biochemical pActivity 5.6)
PTPN22-IN-1: PTPN22 (biochemical pActivity 6.07)
NC1: PTPN22 (inhibitor; biochemical pActivity 5.37); PTPN1 (inhibitor; biochemical pActivity 5.1)
BI-0314: PTPN5 (biochemical pActivity 4.42)
PD085797: PTPN5 (biochemical pActivity 6.63)
TC-2153: PTPN5 (biochemical pActivity 7.61)
PD169657: PTPN5 (covalent)
PD169658: PTPN5 (covalent)
PD169659: PTPN5 (covalent)
PD169656: PTPN5 (covalent; biochemical pActivity 4.2; cellular pActivity 4.2)
PD169655: PTPN5 (covalent; biochemical pActivity 4.48; cellular pActivity 4.48)
PD169653: PTPN5 (covalent; biochemical pActivity 4.88; cellular pActivity 4.88)
PD169654: PTPN5 (covalent; biochemical pActivity 4.8; cellular pActivity 4.8)
PD128966: PTPN6 (biochemical pActivity 4.81); PTPN11 (biochemical pActivity 6.1; cellular pActivity 6.1); PTPN1 (biochemical pActivity 5.82)
NQ301: PTPN6 (biochemical pActivity 6.54)
PD140501: PTPN6 (covalent; biochemical pActivity 4.54); PTPN1 (covalent; biochemical pActivity 5.55)
STIGMASTEROL GLUCOSIDE: PTPN7 (biochemical pActivity 4.08); DUSP3 (biochemical pActivity 4.22)
PD158315: PTPN7 (biochemical pActivity 4.26)
PD060922: PTPN7 (biochemical pActivity 4.35)
DC 838: PTPN7 (biochemical pActivity 5.58); DUSP22 (biochemical pActivity 4.92)
PD129962: PTPN7 (biochemical pActivity 5.75); DUSP3 (biochemical pActivity 5.07); DUSP6 (biochemical pActivity 4.5)
US9340574, 7: PTPN9 (biochemical pActivity 7.3); PTPN2 (biochemical pActivity 6.08); PTPN1 (biochemical pActivity 6.07)
PD008577: PTPRA (biochemical pActivity 4.0); PTPN1 (biochemical pActivity 5.08)
PD119192: PTPRA (biochemical pActivity 5.18); PTPRB (biochemical pActivity 5.41); RAPGEF4 (biochemical pActivity 5.77)
PD226345: PTPRB (biochemical pActivity 4.84)
PD119194: PTPRB (biochemical pActivity 9.52); PTPN1 (biochemical pActivity 7.16)
RAZUPROTAFIB: PTPRB (inhibitor; biochemical pActivity 6.15; drug target); TEK (activator)
compound 13e [PMID: 16759857]: PTPRB (inhibitor; biochemical pActivity 7.15)
PD007787: PTPRC (biochemical pActivity 4.3); PTPN1 (biochemical pActivity 7.92; cellular pActivity 6.92); PTPN2 (cellular pActivity 8.1)
